Organism: Homo sapiens
Source: DGIdb

Targets (22):
- GABRB1 (gamma-aminobutyric acid type A receptor subunit beta1): positive modulator; ChEMBL, TEND, TdgClinicalTrial
- CYP3A4 (cytochrome P450 family 3 subfamily A member 4): PharmGKB
- GABRP (gamma-aminobutyric acid type A receptor subunit pi): positive modulator; ChEMBL, TEND, TdgClinicalTrial
- GABRA5 (gamma-aminobutyric acid type A receptor subunit alpha5): positive modulator; ChEMBL, TEND, TdgClinicalTrial
- GABRD (gamma-aminobutyric acid type A receptor subunit delta): positive modulator; ChEMBL, TEND, TdgClinicalTrial
- GABRE (gamma-aminobutyric acid type A receptor subunit epsilon): positive modulator; ChEMBL, TEND, TdgClinicalTrial
- GABRR3 (gamma-aminobutyric acid type A receptor subunit rho3): TEND, TdgClinicalTrial
- GABRQ (gamma-aminobutyric acid type A receptor subunit theta): positive modulator; ChEMBL, TEND, TdgClinicalTrial
- GABRG1 (gamma-aminobutyric acid type A receptor subunit gamma1): positive modulator; ChEMBL, TEND, TdgClinicalTrial
- GABRA4 (gamma-aminobutyric acid type A receptor subunit alpha4): positive modulator; ChEMBL, TEND, TdgClinicalTrial
- GABRG3 (gamma-aminobutyric acid type A receptor subunit gamma3): positive modulator; ChEMBL, TEND, TdgClinicalTrial
- GABRA6 (gamma-aminobutyric acid type A receptor subunit alpha6): positive modulator; ChEMBL, TEND, TdgClinicalTrial
- TSPO (translocator protein): TEND, TTD, TdgClinicalTrial
- GABRR1 (gamma-aminobutyric acid type A receptor subunit rho1): TEND, TdgClinicalTrial
- GABRA3 (gamma-aminobutyric acid type A receptor subunit alpha3): positive modulator; ChEMBL, TEND, TdgClinicalTrial
- GABRG2 (gamma-aminobutyric acid type A receptor subunit gamma2): positive modulator; ChEMBL, TEND, TdgClinicalTrial
- GABRA2 (gamma-aminobutyric acid type A receptor subunit alpha2): positive modulator; ChEMBL, TEND, TdgClinicalTrial
- GABRR2 (gamma-aminobutyric acid type A receptor subunit rho2): TEND, TdgClinicalTrial
- GABRB2 (gamma-aminobutyric acid type A receptor subunit beta2): positive modulator; ChEMBL, TEND, TdgClinicalTrial
- CYP2C19 (cytochrome P450 family 2 subfamily C member 19): PharmGKB
- GABRA1 (gamma-aminobutyric acid type A receptor subunit alpha1): positive modulator; ChEMBL, TEND, TdgClinicalTrial
- GABRB3 (gamma-aminobutyric acid type A receptor subunit beta3): positive modulator; ChEMBL, TEND, TdgClinicalTrial

Compound: TEMAZEPAM
